Pericyte cell - Respiratory System
Homo sapiens, Enrichr library HuBMAP ASCTplusB augmented 2022

Set type: marker genes of a cell type
Resource: https://hubmapconsortium.github.io/ccf-asct-reporter/

Genes (103):
- IGLL5 (immunoglobulin lambda like polypeptide 5)
- IGLC2 (immunoglobulin lambda constant 2)
- SMOC2 (SPARC related modular calcium binding 2)
- HEPH (hephaestin)
- CD248 (CD248 molecule)
- BGN (biglycan)
- SFTPC (surfactant protein C)
- ECRG4 (ECRG4 augurin precursor)
- MRGPRF (MAS related GPR family member F)
- SFTPD (surfactant protein D)
- GGTLC1 (gamma-glutamyltransferase light chain 1)
- RUNX1T1 (RUNX1 partner transcriptional co-repressor 1)
- CLDN5 (claudin 5)
- VWF (von Willebrand factor)
- PRRX1 (paired related homeobox 1)
- COX4I2 (cytochrome c oxidase subunit 4I2)
- SPARCL1 (SPARC like 1)
- IGHM (immunoglobulin heavy constant mu)
- SFTPA2 (surfactant protein A2)
- FMO2 (flavin containing dimethylaniline monoxygenase 2)
- PLVAP (plasmalemma vesicle associated protein)
- IGHA2 (immunoglobulin heavy constant alpha 2 (A2m marker))
- CD93 (CD93 molecule)
- RAMP3 (receptor activity modifying protein 3)
- KCNA5 (potassium voltage-gated channel subfamily A member 5)
- ENPP2 (ectonucleotide pyrophosphatase/phosphodiesterase 2)
- CTSG (cathepsin G)
- ADAMTS5 (ADAM metallopeptidase with thrombospondin type 1 motif 5)
- PEBP4 (phosphatidylethanolamine binding protein 4)
- DDR2 (discoidin domain receptor tyrosine kinase 2)
- CCL21 (C-C motif chemokine ligand 21)
- IGHG1 (immunoglobulin heavy constant gamma 1 (G1m marker))
- CPA3 (carboxypeptidase A3)
- CACNA1C (calcium voltage-gated channel subunit alpha1 C)
- PDGFRA (platelet derived growth factor receptor alpha)
- AEBP1 (AE binding protein 1)
- DCN (decorin)
- CCL14 (C-C motif chemokine ligand 14)
- MS4A15 (membrane spanning 4-domains A15)
- SELP (selectin P)
- SFTPB (surfactant protein B)
- EFCC1 (EF-hand and coiled-coil domain containing 1)
- SFTPA1 (surfactant protein A1)
- APLNR (apelin receptor)
- IGHG2 (immunoglobulin heavy constant gamma 2 (G2m marker))
- CLEC14A (C-type lectin domain containing 14A)
- IGHA1 (immunoglobulin heavy constant alpha 1)
- ROBO4 (roundabout guidance receptor 4)
- PDGFRB (platelet derived growth factor receptor beta)
- GJA5 (gap junction protein alpha 5)
- TPSAB1 (tryptase alpha/beta 1)
- CCM2L (CCM2 like scaffold protein)
- BCL6B (BCL6B transcription repressor)
- SLC6A1 (solute carrier family 6 member 1)
- C7 (complement C7)
- IGHG3 (immunoglobulin heavy constant gamma 3 (G3m marker))
- MXRA5 (matrix remodeling associated 5)
- CXCL12 (C-X-C motif chemokine ligand 12)
- DPT (dermatopontin)
- FCN3 (ficolin 3)
- GPIHBP1 (glycosylphosphatidylinositol anchored high density lipoprotein binding protein 1)
- COL6A5 (collagen type VI alpha 5 chain)
- LDB2 (LIM domain binding 2)
- ARHGEF15 (Rho guanine nucleotide exchange factor 15)
- ADAMTS2 (ADAM metallopeptidase with thrombospondin type 1 motif 2)
- CA4 (carbonic anhydrase 4)
- RERGL (RERG like)
- COL3A1 (collagen type III alpha 1 chain)
- IGLC1 (immunoglobulin lambda constant 1)
- PDZRN3 (PDZ domain containing ring finger 3)
- TDRD10 (tudor domain containing 10)
- EDNRB (endothelin receptor type B)
- TPSB2 (tryptase beta 2)
- CYYR1 (cysteine and tyrosine rich 1)
- EGFL6 (EGF like domain multiple 6)
- FHL5 (four and a half LIM domains 5)
- THBS2 (thrombospondin 2)
- ACKR1 (atypical chemokine receptor 1 (Duffy blood group))
- GJA4 (gap junction protein alpha 4)
- REM1 (RRAD and GEM like GTPase 1)
- KCNK17 (potassium two pore domain channel subfamily K member 17)
- LMOD1 (leiomodin 1)
- FAM107A (family with sequence similarity 107 member A)
- CDH5 (cadherin 5)
- C1QTNF7 (C1q and TNF related 7)
- COL1A2 (collagen type I alpha 2 chain)
- ANGPTL2 (angiopoietin like 2)
- IGLV6-57 (immunoglobulin lambda variable 6-57)
- ZNF521 (zinc finger protein 521)
- CCL19 (C-C motif chemokine ligand 19)
- HIGD1B (HIG1 hypoxia inducible domain family member 1B)
- LYVE1 (lymphatic vessel endothelial hyaluronan receptor 1)
- TBX5 (T-box transcription factor 5)
- PODN (podocan)
- POSTN (periostin)
- FOLR2 (folate receptor beta)
- RAMP2 (receptor activity modifying protein 2)
- ADAMTSL2 (ADAMTS like 2)
- COL6A3 (collagen type VI alpha 3 chain)
- AQP4 (aquaporin 4)
- CD34 (CD34 molecule)
- COL15A1 (collagen type XV alpha 1 chain)
- FOXF1 (forkhead box F1)
